Organism: Rattus norvegicus
Source: Alliance of Genome Resources disease annotations
Evidence codes: IEA electronic annotation

Associated genes (1):
- Pax2 (paired box 2): implicated via orthology, IEA based on PAX2 (Hsa), Pax2 (Mmu)

Disease: renal coloboma syndrome
A syndrome characterized by optic nerve coloboma and renal disease that has material basis in heterozygous mutation in the PAX2 gene on chromosome 10q24.
Identifier: DOID:0090006
Synonyms: CAKUT with or without ocular abnormalities; coloboma of optic nerve with renal disease; Coloboma-Ureteral-Renal Syndrome; CONGENITAL ANOMALIES OF THE KIDNEY AND URINARY TRACT WITH OR WITHOUT OCULAR ABNORMALITIES; isolated renal hypoplasia; Optic coloboma, vesicoureteral reflux, and renal anomalies
Parent terms: is a autosomal dominant disease; is a congenital anomalies of the kidney and urinary tract; is a kidney failure; is a coloboma; is a syndrome
